Factor: Iho1 (interactor of HORMAD1 1)
Species: Mus musculus
Database: ChIP-Atlas target genes
Method: ChIP-seq peaks within 1 kb of the transcription start site, averaged over public experiments; at most 1,000 genes are listed

Genes ranked by mean peak score (16):
- Dux (double homeobox)
- Gm51573 (predicted gene, 51573)
- Or4c118 (olfactory receptor family 4 subfamily C member 118)
- Or7a42 (olfactory receptor family 7 subfamily A member 42)
- Sfi1 (Sfi1 homolog, spindle assembly associated (yeast))
- Lrrc59 (leucine rich repeat containing 59)
- Pramel3a (PRAME like 3A)
- Impg2 (interphotoreceptor matrix proteoglycan 2)
- Dynlt2a2 (dynein light chain Tctex-type 2A2)
- Dynlt2a3 (dynein light chain Tctex-type 2A3)
- Ermardl2 (ER membrane associated RNA degradation like 2)
- Spata31e2 (spermatogenesis associated 31 subfamily E member 2)
- Ca13 (carbonic anhydrase 13)
- Tcte3
- Ermard (ER membrane associated RNA degradation)
- Ermardl1 (ER membrane associated RNA degradation like 1)
